Gene set: 11983058-Table2
Species: Homo sapiens
Database: Harmonizome dataset GeneSigDB Published Gene Signatures
Study: PMID:11983058
Link: http://genesigdb.org/genesigdb/signaturedetail.jsp?signatureId=11983058-Table2
Set type: PubMedID
Association: gene-PubMedID associations by PubMedID of publication reporting gene signature
Measurement: association by data aggregation

Genes (40):
- CDH3 (cadherin 3)
- CDKN1A (cyclin dependent kinase inhibitor 1A)
- CKS2 (CDC28 protein kinase regulatory subunit 2)
- CSRP1 (cysteine and glycine rich protein 1)
- CST3 (cystatin C)
- CXCL8 (C-X-C motif chemokine ligand 8)
- DARS1 (aspartyl-tRNA synthetase 1)
- DES (desmin)
- ETS2 (ETS proto-oncogene 2, transcription factor)
- GARS1 (glycyl-tRNA synthetase 1)
- GSN (gelsolin)
- GUCA2B (guanylate cyclase activator 2B)
- HMGA1 (high mobility group AT-hook 1)
- HNRNPA1 (heterogeneous nuclear ribonucleoprotein A1)
- HSD11B2 (hydroxysteroid 11-beta dehydrogenase 2)
- HSP90AB1 (heat shock protein 90 alpha family class B member 1)
- KLF9 (KLF transcription factor 9)
- LIPE (lipase E, hormone sensitive type)
- MLC1 (modulator of VRAC current 1)
- MORF4L2 (mortality factor 4 like 2)
- MT1G (metallothionein 1G)
- MXI1 (MAX interactor 1, dimerization protein)
- MYL6 (myosin light chain 6)
- MYL9 (myosin light chain 9)
- NR3C2 (nuclear receptor subfamily 3 group C member 2)
- PABPC4 (poly(A) binding protein cytoplasmic 4)
- PRPS1 (phosphoribosyl pyrophosphate synthetase 1)
- PTPRO (protein tyrosine phosphatase receptor type O)
- RPN2 (ribophorin II)
- S100P (S100 calcium binding protein P)
- SCNN1B (sodium channel epithelial 1 subunit beta)
- SND1 (staphylococcal nuclease and tudor domain containing 1)
- SPARCL1 (SPARC like 1)
- TAGLN2 (transgelin 2)
- TMSB10 (thymosin beta 10)
- TPM1 (tropomyosin 1)
- TPM2 (tropomyosin 2)
- TUBB (tubulin beta class I)
- VIP (vasoactive intestinal peptide)
- WDR77 (WD repeat domain 77)
